UBL4B (Homo sapiens): relations recorded in curated interaction databases

UBL4B interacts with AARSD1 (BioGRID) [PMID 33961781]; ANKZF1 (BioGRID) [PMID 33961781]; BAG6 (IntAct/BioGRID) [PMID 32296183, 33961781]; BRCC3 (BioGRID) [PMID 33961781]; CLMN (BioGRID) [PMID 33961781]; FECH (BioGRID) [PMID 33961781]; GET4 (BioGRID) [PMID 33961781]; GOLGA2 (BioGRID) [PMID 33961781]; GOLGA6L9 (IntAct/BioGRID) [PMID 32296183]; IL36RN (IntAct/BioGRID) [PMID 32296183]; MEOX2 (IntAct/BioGRID) [PMID 25416956]; PTGES3L-AARSD1 (BioGRID) [PMID 33961781]; RNF126 (BioGRID) [PMID 33961781]; TRAF4 (IntAct/BioGRID) [PMID 25416956, 31515488, 32296183]; UBL4A (BioGRID) [PMID 33961781].